AAR2 (Saccharomyces cerevisiae): relations recorded in curated interaction databases

AAR2 interacts with BUD31 (IntAct) [PMID 16429126]; CCT2 (IntAct) [PMID 19536198]; CDC40 (IntAct) [PMID 16429126]; CWC22 (IntAct) [PMID 16429126]; ECM2 (IntAct) [PMID 16429126]; IMD3 (IntAct) [PMID 16429126]; IMD4 (IntAct) [PMID 16429126]; ISY1 (IntAct) [PMID 16429126]; LSM1 (IntAct) [PMID 16429126]; LSM2 (IntAct) [PMID 16429126]; LSM4 (IntAct) [PMID 16429126]; LSM5 (IntAct) [PMID 16429126]; LSM6 (IntAct) [PMID 16429126]; LSM7 (IntAct) [PMID 16429126]; MSL1 (IntAct) [PMID 16429126]; NHP2 (IntAct/BioGRID) [PMID 11805826, 16429126]; NRD1 (IntAct) [PMID 16429126]; NRP1 (IntAct) [PMID 16429126]; PAB1 (IntAct) [PMID 16429126]; PAN2 (IntAct) [PMID 16429126]; PRP19 (IntAct) [PMID 16429126]; PUS7 (IntAct) [PMID 16429126]; RPS17A (IntAct) [PMID 16429126]; RPS20 (IntAct) [PMID 16429126]; RRP12 (IntAct) [PMID 16429126].
AAR2 interacts with SEN1 (IntAct) [PMID 16429126]; SSA1 (IntAct) [PMID 19536198]; SSA2 (IntAct) [PMID 19536198]; TIF1 (IntAct) [PMID 16429126]; XRN1 (IntAct) [PMID 16429126].